Curated Gene Ontology annotations of one organism
Evidence codes: EXP inferred from experiment; IDA direct assay; IEP expression pattern; ISS sequence or structural similarity

alpha-pinene biosynthetic process (biological process, GO:0046248)
- TPS-Pin ((-)-alpha-pinene synthase 1, chloroplastic): involved in, IDA PMID:21385377
- Q6XDB5 ((-)-alpha-pinene synthase 2, chloroplastic): involved in, IDA PMID:21385377

defense response to fungus (biological process, GO:0050832)
- A9NQT1 (Antifungal protein ginkbilobin-like protein 1): involved in, ISS

diterpenoid biosynthetic process (biological process, GO:0016102)
- TPS-LAS (Bifunctional levopimaradiene synthase, chloroplastic): involved in, IDA PMID:21385377
- TPS-Iso (Isopimaradiene synthase, chloroplastic): involved in, IDA PMID:21385377

green leaf volatile biosynthetic process (biological process, GO:0010597)
- TPS-Lonp (Alpha-longipinene synthase): involved in, IDA PMID:21385377
- TPS-Pin: involved in, IDA PMID:21385377
- TPS-Lin-2 ((R)-linalool synthase 2, chloroplastic): involved in, IDA PMID:21385377
- TPS-Phel-3 ((-)-beta-phellandrene synthase 3, chloroplastic): involved in, IDA PMID:21385377
- TPS-Phel-2 ((-)-beta-phellandrene synthase 2, chloroplastic): involved in, IDA PMID:21385377
- TPS-LAS: involved in, IDA PMID:21385377
- TPS-3car1 ((+)-3-carene synthase 1, chloroplastic): involved in, IDA PMID:21385377
- Q6XDB5: involved in, IDA PMID:21385377
- TPS-Cin (1,8-cineole synthase, chloroplastic): involved in, IDA PMID:21385377
- TPS-Lin-1 ((R)-linalool synthase 1, chloroplastic): involved in, IDA PMID:21385377
- TPS-Phel-4 ((-)-beta-phellandrene synthase 4, chloroplastic): involved in, IDA PMID:21385377
- TPS-Phel-1 ((-)-beta-phellandrene synthase 1, chloroplastic): involved in, IDA PMID:21385377
- TPS-Iso: involved in, IDA PMID:21385377

limonene biosynthetic process (biological process, GO:0046250)
- TPS-Lim ((-)-limonene synthase, chloroplastic): involved in, IDA PMID:16415217

monoterpene biosynthetic process (biological process, GO:0043693)
- TPS-3car1: involved in, IDA PMID:21323772
- TPS-3car2 (Carene synthase 2, chloroplastic): involved in, IDA PMID:21323772
- TPS-Lim: involved in, IDA PMID:16415217
- TPS-3car3 (Carene synthase 3, chloroplastic): involved in, IDA PMID:21323772

monoterpenoid biosynthetic process (biological process, GO:0016099)
- TPS-Pin: involved in, IDA PMID:21385377
- TPS-Lin-2: involved in, IDA PMID:21385377
- TPS-Phel-3: involved in, IDA PMID:21385377
- TPS-Phel-2: involved in, IDA PMID:21385377
- TPS-3car1: involved in, IDA PMID:21385377
- Q6XDB5: involved in, IDA PMID:21385377
- TPS-Cin: involved in, IDA PMID:21385377
- TPS-Lin-1: involved in, IDA PMID:21385377
- TPS-Phel-4: involved in, IDA PMID:21385377
- TPS-Phel-1: involved in, IDA PMID:21385377

response to jasmonic acid (biological process, GO:0009753)
- TPS-3car1: involved in, IEP PMID:21323772

response to wounding (biological process, GO:0009611)
- TPS-Lin-2: involved in, IEP PMID:16415217
- TPS-LAS: involved in, IEP PMID:16415217
- TPS-Sell (Delta-selinene-like synthase, chloroplastic): involved in, IEP PMID:16415217
- TPS-Lim: involved in, IEP PMID:16415217

sesquiterpenoid biosynthetic process (biological process, GO:0016106)
- TPS-Lonp: involved in, IDA PMID:21385377

(4S)-limonene synthase activity (molecular function, GO:0050552)
- TPS-Lim: enables, IDA PMID:16415217

1,8-cineole synthase activity (molecular function, GO:0102313)
- TPS-Cin: enables, IDA PMID:18854048; enables, EXP PMID:21385377

R-linalool synthase activity (molecular function, GO:0034008)
- TPS-Lin-2: enables, IDA PMID:21385377
- TPS-Lin-1: enables, IDA PMID:21385377

abietadiene synthase activity (molecular function, GO:0050554)
- TPS-LAS: enables, IDA PMID:21385377

levopimaradiene synthase activity (molecular function, GO:0052678)
- TPS-LAS: enables, IDA PMID:21385377

lyase activity (molecular function, GO:0016829)
- TPS-Lonp: enables, IDA PMID:21385377
- TPS-Pin: enables, IDA PMID:21385377
- TPS-Lin-2: enables, IDA PMID:21385377
- TPS-Phel-3: enables, IDA PMID:21385377
- TPS-Phel-2: enables, IDA PMID:21385377
- TPS-LAS: enables, IDA PMID:21385377
- TPS-3car1: enables, IDA PMID:21385377; enables, IDA PMID:21323772
- TPS-3car2: enables, IDA PMID:21323772
- Q6XDB5: enables, IDA PMID:21385377
- TPS-Cin: enables, IDA PMID:21385377
- TPS-Lin-1: enables, IDA PMID:21385377
- TPS-Phel-4: enables, IDA PMID:21385377
- TPS-Phel-1: enables, IDA PMID:21385377
- TPS-3car3: enables, IDA PMID:21323772
- TPS-Iso: enables, IDA PMID:21385377

methionine adenosyltransferase activity (molecular function, GO:0004478)
- METK3 (S-adenosylmethionine synthase 3): enables, ISS
- METK1 (S-adenosylmethionine synthase 1): enables, ISS
- METK2 (S-adenosylmethionine synthase 2): enables, ISS

pinene synthase activity (molecular function, GO:0050550)
- TPS-Pin: enables, IDA PMID:21385377
- Q6XDB5: enables, IDA PMID:21385377; enables, EXP PMID:12970502

terpene synthase activity (molecular function, GO:0010333)
- TPS-3car1: enables, IDA PMID:21323772
- TPS-3car2: enables, IDA PMID:21323772
- TPS-3car3: enables, IDA PMID:21323772

Organism: Picea sitchensis
